Organism: Homo sapiens
Source: GTRD 20.06 (part 1 of 10)
Method: at least one ChIP-seq meta-cluster of the factor in the promoter, -1000 to +100 bp from the transcription start site

Bound genes (28661):
7SK A1BG A1BG-AS1 A1CF A2M A2M-AS1 A2ML1 A2MP1 A3GALT2 A4GALT AA06 AAAS AACS AADAC AADACL2 AADACL4 AADACP1 AADAT AAGAB AAK1 AAMDC AAMP AANAT AAR2 AARD
AARS1 AARS2 AARSD1 AASDH AASDHPPT AASS AATBC AATF ABALON ABAT ABCA1 ABCA10 ABCA11P ABCA12 ABCA13 ABCA15P ABCA17P ABCA2 ABCA3 ABCA4 ABCA5 ABCA6 ABCA7 ABCA8 ABCA9
ABCB1 ABCB10 ABCB4 ABCB6 ABCB7 ABCB8 ABCB9 ABCC1 ABCC10 ABCC11 ABCC12 ABCC13 ABCC2 ABCC3 ABCC4 ABCC5 ABCC5-AS1 ABCC8 ABCC9 ABCD1 ABCD2 ABCD3 ABCD4 ABCE1 ABCF1
ABCF2 ABCF3 ABCG1 ABCG2 ABCG4 ABHD1 ABHD10 ABHD11 ABHD12 ABHD12B ABHD13 ABHD14A ABHD14A-ACY1 ABHD14B ABHD15 ABHD16A ABHD17A ABHD17B ABHD17C ABHD18 ABHD2 ABHD3 ABHD4 ABHD5 ABHD6
ABHD8 ABI1 ABI2 ABI3 ABI3BP ABITRAM ABL1 ABL2 ABLIM1 ABLIM2 ABLIM3 ABR ABRA ABRACL ABRAXAS1 ABRAXAS1P1 ABRAXAS2 ABT1 ABTB1 ABTB2 ABTB3 AC000035.1 AC000067.1 AC000068.2 AC000123.1
AC000403.1 AC001226.1 AC002069.2 AC002091.1 AC002128.1 AC002310.2 AC002310.4 AC002347.1 AC002368.1 AC002384.1 AC002401.3 AC002401.4 AC002456.1 AC002470.1 AC002480.1 AC002511.1 AC002511.2 AC002551.1 AC003009.1 AC003043.1 AC003092.1 AC003101.2 AC003102.1 AC003666.1 AC003685.1
AC003986.2 AC003988.1 AC003991.1 AC004053.1 AC004054.1 AC004067.1 AC004069.1 AC004076.2 AC004148.1 AC004156.1 AC004160.1 AC004231.3 AC004232.1 AC004233.1 AC004233.2 AC004241.3 AC004241.4 AC004253.1 AC004257.1 AC004263.1 AC004449.1 AC004466.2 AC004470.1 AC004471.1 AC004477.3
AC004492.1 AC004494.1 AC004528.2 AC004542.1 AC004542.2 AC004584.1 AC004584.3 AC004637.1 AC004691.1 AC004706.1 AC004771.3 AC004771.4 AC004801.3 AC004803.1 AC004817.1 AC004817.3 AC004825.2 AC004832.4 AC004832.5 AC004839.2 AC004854.2 AC004869.2 AC004870.2 AC004870.4 AC004895.1
AC004908.2 AC004917.1 AC004946.2 AC004975.2 AC005008.2 AC005009.1 AC005013.1 AC005014.2 AC005046.1 AC005070.3 AC005082.1 AC005096.1 AC005100.1 AC005104.1 AC005160.1 AC005162.2 AC005180.1 AC005224.1 AC005225.2 AC005229.4 AC005244.2 AC005253.1 AC005256.1 AC005280.1 AC005288.1
AC005304.1 AC005323.1 AC005324.5 AC005332.1 AC005332.4 AC005332.7 AC005342.1 AC005342.2 AC005355.1 AC005381.1 AC005391.1 AC005392.1 AC005394.1 AC005486.1 AC005519.1 AC005523.1 AC005523.2 AC005529.1 AC005537.1 AC005540.1 AC005586.2 AC005597.1 AC005606.1 AC005606.2 AC005609.5
AC005614.1 AC005618.1 AC005625.1 AC005632.3 AC005674.2 AC005696.1 AC005696.2 AC005703.1 AC005703.2 AC005726.3 AC005736.2 AC005740.4 AC005746.2 AC005757.1 AC005759.1 AC005779.2 AC005785.1 AC005786.2 AC005828.2 AC005828.4 AC005828.5 AC005837.4 AC005845.1 AC005863.1 AC005908.2
AC005912.2 AC005920.1 AC005920.4 AC005921.2 AC005972.1 AC005972.3 AC005999.1 AC006017.1 AC006026.3 AC006058.3 AC006111.1 AC006115.1 AC006116.9 AC006157.1 AC006159.2 AC006206.1 AC006213.2 AC006238.1 AC006288.1 AC006296.2 AC006299.1 AC006305.1 AC006357.1 AC006369.2 AC006435.3
AC006441.1 AC006441.3 AC006449.2 AC006449.6 AC006450.1 AC006482.1 AC006483.2 AC006487.2 AC006504.7 AC006511.4 AC006547.2 AC006557.3 AC006566.1 AC006947.1 AC006960.3 AC007014.2 AC007029.1 AC007036.3 AC007100.1 AC007114.2 AC007249.1 AC007250.1 AC007292.3 AC007314.1 AC007327.2
AC007336.2 AC007349.1 AC007375.3 AC007383.3 AC007403.1 AC007405.2 AC007405.3 AC007448.3 AC007463.1 AC007485.1 AC007491.1 AC007493.2 AC007496.1 AC007513.1 AC007527.1 AC007527.2 AC007546.1 AC007557.3 AC007563.2 AC007570.1 AC007599.2 AC007601.2 AC007608.2 AC007620.2 AC007637.1
AC007638.1 AC007639.1 AC007663.3 AC007663.4 AC007679.1 AC007686.2 AC007686.3 AC007731.3 AC007780.1 AC007834.1 AC007849.1 AC007879.2 AC007879.3 AC007881.2 AC007881.3 AC007907.1 AC007922.2 AC007923.4 AC007948.1 AC007950.1 AC007950.2 AC007952.4 AC007952.6 AC007953.1 AC008011.2
AC008035.1 AC008040.5 AC008060.2 AC008063.2 AC008080.3 AC008083.2 AC008083.3 AC008115.1 AC008115.2 AC008115.3 AC008147.1 AC008154.2 AC008250.2 AC008268.1 AC008269.2 AC008277.1 AC008280.3 AC008403.3 AC008406.1 AC008406.3 AC008413.2 AC008429.3 AC008438.2 AC008440.3 AC008443.3
AC008443.4 AC008494.3 AC008507.2 AC008522.1 AC008537.2 AC008539.1 AC008543.5 AC008555.1 AC008572.1 AC008581.1 AC008592.2 AC008601.1 AC008608.2 AC008622.2 AC008632.1 AC008635.1 AC008641.1 AC008655.2 AC008659.1 AC008662.1 AC008663.1 AC008667.1 AC008667.3 AC008667.4 AC008676.1
AC008686.1 AC008687.3 AC008700.1 AC008703.1 AC008708.1 AC008731.1 AC008734.2 AC008735.1 AC008735.2 AC008738.1 AC008738.5 AC008750.5 AC008760.2 AC008763.1 AC008764.5 AC008764.6 AC008764.7 AC008840.1 AC008870.1 AC008870.2 AC008875.1 AC008883.1 AC008885.2 AC008894.1 AC008895.1
AC008897.2 AC008914.1 AC008937.1 AC008957.2 AC008957.3 AC008966.2 AC008991.1 AC009034.1 AC009041.1 AC009041.3 AC009053.2 AC009054.1 AC009061.1 AC009063.3 AC009065.1 AC009065.7 AC009088.1 AC009088.2 AC009088.3 AC009090.1 AC009090.3 AC009093.2 AC009093.4 AC009093.6 AC009095.1
AC009097.2 AC009097.4 AC009102.2 AC009107.1 AC009108.2 AC009108.3 AC009118.1 AC009118.2 AC009120.2 AC009120.5 AC009126.1 AC009127.1 AC009133.2 AC009133.4 AC009137.1 AC009163.1 AC009163.7 AC009166.1 AC009229.1 AC009229.2 AC009237.15 AC009269.3 AC009269.4 AC009271.1 AC009303.3
AC009305.1 AC009309.1 AC009318.2 AC009318.4 AC009365.4 AC009403.2 AC009407.1 AC009464.1 AC009468.2 AC009486.1 AC009495.1 AC009495.2 AC009495.3 AC009498.1 AC009505.1 AC009509.2 AC009511.2 AC009522.1 AC009542.1 AC009560.1 AC009570.1 AC009630.2 AC009654.1 AC009656.1 AC009686.1
AC009720.1 AC009779.5 AC009806.1 AC009812.1 AC009831.1 AC009902.3 AC009951.5 AC009961.1 AC009971.1 AC009988.1 AC010082.1 AC010132.4 AC010198.1 AC010201.1 AC010205.1 AC010223.1 AC010266.2 AC010271.2 AC010273.2 AC010273.3 AC010280.1 AC010280.3 AC010319.3 AC010319.5 AC010320.1
AC010320.3 AC010325.2 AC010326.3 AC010327.5 AC010333.3 AC010335.1 AC010336.1 AC010336.2 AC010401.1 AC010422.2 AC010463.3 AC010468.2 AC010485.1 AC010487.3 AC010504.1 AC010531.7 AC010542.2 AC010542.4 AC010632.1 AC010654.1 AC010719.1 AC010729.2 AC010733.2 AC010735.2 AC010737.1
AC010761.2 AC010761.5 AC010761.6 AC010768.2 AC010776.2 AC010776.3 AC010834.1 AC010834.3 AC010883.1 AC010913.1 AC010967.2 AC010973.1 AC010973.2 AC010976.1 AC010983.1 AC010997.2 AC010997.3 AC010997.5 AC011120.1 AC011337.1 AC011363.1 AC011373.1 AC011374.1 AC011374.2 AC011389.2
AC011442.1 AC011445.2 AC011450.1 AC011455.1 AC011461.1 AC011466.1 AC011468.3 AC011468.5 AC011479.3 AC011481.1 AC011491.3 AC011495.3 AC011498.1 AC011498.3 AC011498.6 AC011500.3 AC011507.1 AC011509.1 AC011509.2 AC011510.1 AC011511.3 AC011516.1 AC011525.1 AC011586.1 AC011595.1
AC011595.2 AC011601.1 AC011603.3 AC011700.1 AC011726.3 AC011731.1 AC011747.2 AC011753.2 AC011773.1 AC011773.2 AC011815.1 AC011825.2 AC011840.2 AC011840.3 AC011891.2 AC011978.2 AC011990.1 AC012038.1 AC012038.2 AC012055.1 AC012065.1 AC012073.1 AC012081.1 AC012150.1 AC012150.2
AC012181.1 AC012181.2 AC012184.1 AC012186.2 AC012291.2 AC012306.2 AC012307.1 AC012313.7 AC012313.9 AC012321.1 AC012358.3 AC012360.2 AC012363.1 AC012363.2 AC012368.1 AC012409.1 AC012409.4 AC012417.1 AC012442.2 AC012462.2 AC012464.2 AC012485.1 AC012507.3 AC012508.1 AC012508.2
AC012555.2 AC012588.1 AC012615.1 AC012615.4 AC012615.5 AC012645.4 AC012676.1 AC012676.3 AC013248.1 AC013356.2 AC013356.3 AC013394.1 AC013401.1 AC013403.2 AC013436.1 AC013448.1 AC013451.2 AC013452.2 AC013472.2 AC013480.1 AC013553.3 AC013565.3 AC013652.2 AC013724.1 AC013726.1
AC013731.1 AC013762.1 AC015468.3 AC015540.1 AC015712.1 AC015712.4 AC015712.7 AC015726.1 AC015726.2 AC015795.1 AC015802.3 AC015802.4 AC015802.5 AC015813.1 AC015813.4 AC015819.2 AC015845.2 AC015849.2 AC015849.3 AC015849.4 AC015871.4 AC015878.2 AC015908.2 AC015908.3 AC015909.4
AC015911.2 AC015912.3 AC015936.2 AC015967.1 AC016027.1 AC016027.3 AC016168.1 AC016229.1 AC016257.1 AC016405.1 AC016405.2 AC016526.4 AC016542.1 AC016598.1 AC016687.2 AC016700.3 AC016722.3 AC016737.2 AC016738.1 AC016751.2 AC016773.1 AC016831.1 AC016876.3 AC016877.3 AC016907.2
AC016949.1 AC016993.1 AC016999.1 AC017002.1 AC017006.1 AC017015.2 AC017048.3 AC017083.1 AC017083.2 AC017100.1 AC017104.1 AC017104.3 AC017116.1 AC018359.1 AC018410.2 AC018442.2 AC018445.1 AC018511.1 AC018521.2 AC018521.3 AC018521.7 AC018552.3 AC018553.2 AC018557.2 AC018558.1
AC018558.2 AC018558.3 AC018607.1 AC018653.1 AC018653.3 AC018690.1 AC018695.2 AC018716.1 AC018742.1 AC018761.2 AC018761.3 AC018766.1 AC018832.1 AC018926.1 AC018926.2 AC019080.4 AC019118.2 AC019131.1 AC019133.1 AC019193.2 AC019197.1 AC019209.2 AC019209.3 AC019211.1 AC019254.1
AC019254.2 AC019349.1 AC020558.1 AC020558.2 AC020594.1 AC020611.2 AC020651.1 AC020656.1 AC020656.2 AC020658.5 AC020659.2 AC020661.4 AC020719.1 AC020743.1 AC020765.2 AC020891.1 AC020905.1 AC020910.5 AC020913.2 AC020914.1 AC020922.3 AC020922.4 AC020934.2 AC020978.4 AC020978.5
AC021016.2 AC021016.3 AC021188.1 AC021192.1 AC021231.1 AC021422.1 AC021491.1 AC021491.3 AC021506.1 AC021549.1 AC021594.1 AC021594.2 AC021713.1 AC021739.2 AC021755.3 AC021860.1 AC022001.3 AC022007.1 AC022034.3 AC022034.4 AC022087.1 AC022098.2 AC022098.4 AC022113.1 AC022140.1
AC022146.2 AC022154.1 AC022182.1 AC022201.1 AC022201.2 AC022364.1 AC022400.2 AC022431.1 AC022447.2 AC022447.6 AC022498.1 AC022509.3 AC022509.4 AC022535.1 AC022596.2 AC022613.2 AC022613.3 AC022679.2 AC022695.3 AC022706.1 AC022726.2 AC022762.2 AC022778.1 AC022784.3 AC022784.6
AC022858.1 AC022884.1 AC022893.3 AC022916.1 AC022916.4 AC022960.1 AC023034.1 AC023034.2 AC023051.1 AC023115.1 AC023137.1 AC023194.3 AC023300.1 AC023302.1 AC023310.4 AC023347.1 AC023389.1 AC023421.2 AC023509.3 AC023669.1 AC023669.2 AC023790.2 AC023794.6 AC023813.1 AC023824.1
AC023830.2 AC023866.2 AC024084.1 AC024257.1 AC024267.3 AC024267.6 AC024361.3 AC024451.4 AC024475.1 AC024559.1 AC024560.3 AC024575.1 AC024579.1 AC024610.2 AC024619.1 AC024909.1 AC024933.1 AC025031.3 AC025031.4 AC025048.1 AC025162.2 AC025171.4 AC025171.5 AC025187.1 AC025257.1
AC025259.1 AC025262.1 AC025271.3 AC025280.1 AC025283.2 AC025287.2 AC025300.1 AC025370.1 AC025423.1 AC025430.1 AC025437.2 AC025437.5 AC025442.1 AC025465.1 AC025465.4 AC025576.2 AC025580.3 AC025754.1 AC025766.1 AC025810.1 AC025822.2 AC025857.2 AC025871.2 AC025887.1 AC025946.1
AC026124.2 AC026191.1 AC026202.2 AC026202.3 AC026316.2 AC026333.3 AC026341.1 AC026347.1 AC026355.2 AC026355.3 AC026356.1 AC026367.2 AC026368.1 AC026401.1 AC026401.2 AC026458.2 AC026461.3 AC026462.4 AC026469.1 AC026470.2 AC026471.1 AC026471.4 AC026474.1 AC026495.1 AC026523.1
AC026688.2 AC026691.1 AC026726.1 AC026765.2 AC026770.1 AC026780.1 AC026780.2 AC026785.3 AC026786.2 AC026803.1 AC026803.2 AC026954.3 AC027018.1 AC027031.2 AC027045.2 AC027088.1 AC027088.2 AC027097.2 AC027117.1 AC027237.4 AC027277.1 AC027277.2 AC027279.1 AC027290.1 AC027307.1
AC027315.1 AC027335.1 AC027373.1 AC027449.1 AC027575.2 AC027601.3 AC027644.3 AC027682.2 AC027682.3 AC027682.4 AC027682.6 AC027702.1 AC027763.2 AC027796.1 AC027801.1 AC027801.3 AC032011.1 AC034102.3 AC034102.4 AC034102.6 AC034102.7 AC034187.1 AC034198.2 AC034206.1 AC034223.1
AC034229.4 AC037486.1 AC039056.2 AC040170.1 AC040904.1 AC040914.1 AC040934.1 AC040936.1 AC044839.2 AC044849.1 AC046195.2 AC048341.2 AC048344.4 AC048382.6 AC048383.1 AC051619.4 AC051619.7 AC051619.8 AC051649.1 AC053503.5 AC053513.2 AC055717.2 AC055720.2 AC055764.2 AC055811.1
AC055811.3 AC058791.1 AC060765.1 AC061961.1 AC062004.1 AC062015.1 AC063962.1 AC064799.2 AC064801.1 AC064805.1 AC064807.3 AC064836.2 AC064836.3 AC067747.1 AC067750.1 AC067751.1 AC067817.1 AC067852.3 AC067930.1 AC067930.3 AC067945.2 AC068025.1 AC068025.2 AC068057.1 AC068189.1
AC068205.1 AC068205.2 AC068234.3 AC068254.1 AC068295.1 AC068385.1 AC068389.2 AC068418.1 AC068418.2 AC068473.5 AC068492.1 AC068580.1 AC068675.1 AC068700.1 AC068724.1 AC068768.1 AC068790.2 AC068790.3 AC068790.5 AC068790.6 AC068831.6 AC068870.1 AC068880.3 AC068898.2 AC068985.1
AC068987.2 AC068987.3 AC069079.1 AC069120.1 AC069148.1 AC069185.1 AC069209.1 AC069213.1 AC069234.1 AC069234.2 AC069234.4 AC069437.1 AC072062.1 AC073046.1 AC073050.1 AC073052.2 AC073094.1 AC073218.1 AC073263.1 AC073263.2 AC073283.2 AC073288.1 AC073314.1 AC073316.1 AC073321.1
AC073389.1 AC073487.1 AC073508.3 AC073530.1 AC073575.1 AC073626.1 AC073641.1 AC073657.1 AC073842.1 AC073842.2 AC073878.2 AC073896.4 AC073896.5 AC073957.1 AC073957.2 AC074011.1 AC074029.3 AC074031.1 AC074032.1 AC074044.1 AC074050.2 AC074099.1 AC074131.1 AC074138.1 AC074183.1
AC074194.1 AC074212.1 AC074286.1 AC074327.1 AC074344.2 AC076968.1 AC078777.1 AC078778.1 AC078795.2 AC078802.1 AC078814.1 AC078820.1 AC078828.1 AC078842.1 AC078846.1 AC078850.2 AC078852.2 AC078880.1 AC078880.2 AC078880.4 AC078882.1 AC078883.2 AC078909.1 AC078929.1 AC078960.1
AC078962.1 AC078962.3 AC079070.1 AC079098.1 AC079163.1 AC079171.1 AC079174.1 AC079193.2 AC079203.2 AC079209.2 AC079305.1 AC079305.3 AC079310.1 AC079313.2 AC079328.2 AC079336.1 AC079362.1 AC079384.1 AC079385.3 AC079414.3 AC079447.1 AC079584.1 AC079598.1 AC079610.1 AC079610.2
AC079684.1 AC079760.1 AC079790.1 AC079834.2 AC079866.2 AC079907.1 AC079910.1 AC079921.2 AC079949.1 AC079949.2 AC080013.3 AC080013.5 AC080075.1 AC080078.1 AC080129.1 AC080188.1 AC083801.2 AC083841.2 AC083843.2 AC083843.3 AC083880.1 AC083900.1 AC083906.3 AC084018.1 AC084018.2
AC084030.1 AC084082.1 AC084116.1 AC084117.1 AC084125.1 AC084125.3 AC084211.1 AC084262.1 AC084291.1 AC084346.1 AC084357.2 AC084398.2 AC084706.1 AC084756.1 AC084757.2 AC084809.1 AC084824.3 AC084864.1 AC084871.1 AC084876.1 AC087190.1 AC087190.2 AC087190.3 AC087239.1 AC087276.2
AC087280.2 AC087286.4 AC087289.2 AC087289.4 AC087289.5 AC087292.1 AC087318.1 AC087362.1 AC087388.1 AC087392.5 AC087393.2 AC087430.1 AC087463.2 AC087500.2 AC087501.1 AC087501.4 AC087518.1 AC087521.3 AC087565.2 AC087612.1 AC087620.1 AC087623.1 AC087623.2 AC087623.3 AC087627.1
AC087664.1 AC087741.1 AC087749.2 AC087752.3 AC087854.1 AC087885.1 AC087893.2 AC087897.2 AC090099.1 AC090109.1 AC090115.1 AC090155.1 AC090164.2 AC090181.2 AC090198.1 AC090206.1 AC090213.1 AC090220.1 AC090227.3 AC090236.2 AC090260.1 AC090360.1 AC090409.1 AC090409.2 AC090415.2
AC090518.1 AC090527.3 AC090559.2 AC090572.3 AC090587.2 AC090589.2 AC090607.4 AC090607.5 AC090617.1 AC090617.2 AC090617.3 AC090618.1 AC090630.1 AC090651.1 AC090679.2 AC090680.1 AC090692.1 AC090772.1 AC090772.2 AC090791.1 AC090826.2 AC090844.2 AC090912.1 AC090922.1 AC090948.2
AC090957.1 AC090970.1 AC090970.2 AC090971.5 AC090993.1 AC091045.1 AC091053.2 AC091078.2 AC091096.1 AC091132.2 AC091133.1 AC091133.3 AC091173.1 AC091180.3 AC091180.5 AC091212.1 AC091271.1 AC091493.1 AC091544.2 AC091544.4 AC091564.2 AC091564.6 AC091588.2 AC091729.2 AC091820.2
AC091849.2 AC091962.1 AC091965.1 AC091979.2 AC092067.1 AC092068.1 AC092068.2 AC092068.3 AC092069.1 AC092112.1 AC092117.1 AC092119.2 AC092119.3 AC092120.1 AC092130.1 AC092138.1 AC092139.1 AC092140.1 AC092140.2 AC092142.2 AC092143.2 AC092155.1 AC092159.3 AC092162.2 AC092168.2
AC092171.4 AC092265.1 AC092279.1 AC092295.1 AC092325.1 AC092336.1 AC092337.1 AC092354.1 AC092376.1 AC092422.1 AC092431.1 AC092435.1 AC092468.1 AC092484.1 AC092490.2 AC092546.1 AC092567.1 AC092598.1 AC092611.2 AC092611.3 AC092634.4 AC092653.1 AC092674.1 AC092675.1 AC092675.2
AC092687.1 AC092687.2 AC092720.1 AC092747.1 AC092756.1 AC092757.2 AC092794.1 AC092794.2 AC092807.1 AC092807.2 AC092807.3 AC092810.3 AC092811.1 AC092868.2 AC092920.1 AC092941.1 AC092941.2 AC092944.1 AC092953.2 AC092966.1 AC093010.2 AC093072.1 AC093083.1 AC093117.1 AC093152.1
AC093206.1 AC093248.1 AC093249.2 AC093297.1 AC093334.1 AC093388.1 AC093424.1 AC093484.4 AC093496.1 AC093503.1 AC093503.2 AC093512.1 AC093523.1 AC093620.1 AC093627.3 AC093627.7 AC093677.2 AC093702.1 AC093725.2 AC093732.2 AC093752.2 AC093833.1 AC093838.1 AC093843.1 AC093865.1
AC093904.1 AC093911.1 AC093915.1 AC093916.1 AC095032.2 AC095057.2 AC096536.2 AC096540.1 AC096543.2 AC096559.1 AC096577.1 AC096588.1 AC096631.1 AC096649.1 AC096736.1 AC096736.2 AC096745.2 AC096759.1 AC096920.1 AC097065.2 AC097358.2 AC097372.1 AC097461.1 AC097518.1 AC097532.2
AC097535.1 AC097639.1 AC097641.2 AC097713.1 AC097724.1 AC098614.1 AC098657.2 AC098850.2 AC098859.2 AC098934.4 AC099063.1 AC099066.1 AC099314.1 AC099329.1 AC099343.2 AC099508.1 AC099509.2 AC099518.2 AC099518.6 AC099524.1 AC099541.1 AC099542.1 AC099542.2 AC099550.1 AC099552.3
AC099554.1 AC099681.2 AC099684.3 AC099687.1 AC099788.1 AC099811.1 AC099811.5 AC100778.2 AC100778.3 AC100781.1 AC100782.1 AC100791.1 AC100791.2 AC100791.3 AC100793.2 AC100814.1 AC100830.2 AC100835.1 AC100847.1 AC100863.1 AC100871.2 AC100872.2 AC103591.3 AC103691.1 AC103691.2
AC103702.1 AC103724.3 AC103740.2 AC103769.1 AC103808.3 AC103808.5 AC103809.1 AC103843.1 AC103925.1 AC103952.1 AC104063.1 AC104123.1 AC104129.1 AC104187.1 AC104232.2 AC104350.1 AC104365.2 AC104389.2 AC104389.5 AC104411.1 AC104457.2 AC104458.1 AC104461.1 AC104472.1 AC104506.1
AC104521.1 AC104532.2 AC104534.1 AC104564.2 AC104564.3 AC104564.4 AC104564.5 AC104640.1 AC104653.2 AC104662.2 AC104667.1 AC104695.4 AC104777.1 AC104779.1 AC104785.1 AC104794.2 AC104823.1 AC104961.1 AC104984.5 AC105020.2 AC105020.6 AC105046.1 AC105105.4 AC105137.2 AC105177.1
AC105180.1 AC105206.1 AC105219.2 AC105271.1 AC105275.2 AC105345.1 AC105390.1 AC105398.1 AC105429.1 AC105450.1 AC105935.1 AC105935.2 AC106028.2 AC106028.4 AC106028.5 AC106037.2 AC106037.3 AC106052.1 AC106739.1 AC106754.1 AC106785.2 AC106791.2 AC106795.3 AC106821.1 AC106858.1
AC106870.1 AC106874.1 AC106886.3 AC106892.1 AC106900.1 AC107021.1 AC107072.1 AC107081.2 AC107241.1 AC107884.2 AC107909.2 AC107926.1 AC108002.1 AC108051.1 AC108058.1 AC108134.2 AC108134.3 AC108136.1 AC108142.1 AC108206.1 AC108449.1 AC108449.2 AC108449.3 AC108463.2 AC108482.1
AC108488.1 AC108516.1 AC108676.1 AC108693.2 AC108747.1 AC108751.4 AC108863.2 AC108868.2 AC109347.2 AC109460.4 AC109464.1 AC109464.2 AC109479.3 AC109492.1 AC109809.1 AC110011.1 AC110048.2 AC110285.5 AC110285.6 AC110769.2 AC110792.3 AC110921.1 AC111149.2 AC111170.1 AC111182.1
AC111194.1 AC112219.2 AC112220.2 AC112236.2 AC112693.3 AC112721.2 AC112907.1 AC112907.3 AC113146.1 AC113192.3 AC113382.2 AC113391.2 AC113398.2 AC113418.1 AC113608.2 AC114271.1 AC114401.1 AC114488.3 AC114489.1 AC114550.2 AC114730.1 AC114760.2 AC114776.1 AC114803.1 AC114877.1
AC114954.1 AC114956.1 AC114956.3 AC115102.1 AC115618.1 AC116021.1 AC116025.2 AC116036.2 AC116158.2 AC116312.1 AC116351.2 AC116366.1 AC116447.1 AC116609.2 AC116616.1 AC116667.1 AC116913.1 AC117383.1 AC117386.2 AC117394.2 AC117462.1 AC117465.1 AC117498.1 AC117500.3 AC118553.1
AC118555.1 AC118658.1 AC118754.2 AC118755.1 AC118755.2 AC119396.1 AC119424.1 AC119427.1 AC119677.1 AC119800.1 AC120024.1 AC120042.2 AC120042.3 AC120114.2 AC120349.1 AC120498.9 AC121320.1 AC121338.1 AC121338.2 AC121493.1 AC121757.1 AC121761.2 AC121764.1 AC122710.1 AC123595.1
AC123595.2 AC123912.1 AC123912.2 AC124016.2 AC124045.1 AC124067.1 AC124067.2 AC124067.4 AC124069.1 AC124276.1 AC124283.1 AC124861.1 AC124944.1 AC125494.1 AC125494.2 AC125494.3 AC125603.1 AC125603.3 AC125611.3 AC125613.1 AC126118.1 AC126121.2 AC126178.1 AC126696.1 AC126763.1
AC126768.1 AC126768.2 AC126773.6 AC127002.2 AC127024.2 AC127459.1 AC127496.2 AC127496.3 AC127496.5 AC127521.1 AC127522.1 AC127894.1 AC128687.2 AC128709.1 AC128709.3 AC129492.2 AC129510.1 AC130324.3 AC130343.2 AC130371.1 AC130371.2 AC130415.1 AC130651.1 AC130895.1 AC131009.2
AC131159.1 AC131159.2 AC131235.3 AC131254.2 AC131902.1 AC131934.1 AC132216.1 AC132825.3 AC132872.1 AC132872.2 AC132872.3 AC132938.2 AC133106.1 AC133540.1 AC133550.3 AC133552.5 AC133644.2 AC133919.1 AC134043.2 AC134312.4 AC134312.6 AC134349.1 AC134407.1 AC134682.1 AC134772.1
AC135048.3 AC135050.4 AC135050.5 AC135166.1 AC135178.4 AC135279.4 AC135371.1 AC135388.1 AC135507.1 AC135782.2 AC135782.3 AC135895.1 AC136475.3 AC136475.4 AC136475.5 AC136475.7 AC136475.9 AC136489.1 AC137579.1 AC137579.2 AC137590.2 AC137630.3 AC137834.2 AC137936.1 AC138057.1
AC138207.4 AC138466.1 AC138512.1 AC138811.1 AC138932.2 AC138932.5 AC139149.1 AC139530.1 AC139718.1 AC139792.1 AC139887.1 AC140658.2 AC140725.1 AC142472.1 AC144450.1 AC144831.1 AC144836.1 AC145124.1 AC145207.2 AC145207.6 AC145207.7 AC145285.3 AC145285.6 AC145423.2 AC145423.3
AC147067.1 AC147651.3 AC211433.2 AC211476.2 AC231533.1 AC233266.2 AC233280.1 AC233992.1 AC233992.3 AC234772.2 AC234778.2 AC239799.1 AC239800.2 AC239868.3 AC241644.3 AC242426.2 AC242426.3 AC242842.1 AC242988.1 AC243547.2 AC243571.2 AC243585.1 AC243585.2 AC243773.2 AC243829.1
AC243829.2 AC243960.1 AC243960.3 AC243965.2 AC244034.2 AC244100.4 AC244250.1 AC244453.1 AC244453.3 AC245014.1 AC245014.3 AC245041.2 AC245052.1 AC245140.1 AC245140.2 AC245519.1 AC246785.3 AC246787.2 AC253536.3 AC254629.1 AC254633.1 ACAA1 ACAA2 ACACA ACACB
ACAD10 ACAD11 ACAD8 ACAD9 ACADL ACADM ACADS ACADSB ACADVL ACAN ACAP1 ACAP2 ACAP3 ACAT1 ACAT2 ACBD3 ACBD4 ACBD5 ACBD7 ACCS ACD ACE ACER1 ACER2 ACER3
ACHE ACIN1 ACKR1 ACKR2 ACKR3 ACLY ACMSD ACNATP ACO1 ACO2 ACOD1 ACOT11 ACOT13 ACOT2 ACOT6 ACOT7 ACOT8 ACOT9 ACOX1 ACOX2 ACOX3 ACP1 ACP2 ACP3 ACP4
ACP5 ACP6 ACP7 ACRBP ACSF2 ACSF3 ACSL1 ACSL3 ACSL4 ACSL5 ACSL6 ACSM1 ACSM3 ACSS1 ACSS2 ACSS3 ACTA2 ACTA2-AS1 ACTB ACTBL2 ACTG1 ACTG1P14 ACTG1P15 ACTG1P22 ACTG1P25
ACTG2 ACTL10 ACTL6A ACTL6B ACTL8 ACTMAP ACTN1 ACTN1-DT ACTN3 ACTN4 ACTR10 ACTR1A ACTR1B ACTR2 ACTR3 ACTR3-AS1 ACTR3B ACTR3C ACTR5 ACTR6 ACTR8 ACVR1 ACVR1B ACVR1C ACVR2A
ACVR2B ACVR2B-AS1 ACY1 ACY3 ACYP1 ACYP2 AD000671.3 AD001527.1 ADA ADA2 ADAD2-AS1 ADAM10 ADAM11 ADAM12 ADAM15 ADAM17 ADAM19 ADAM2 ADAM22 ADAM23 ADAM28 ADAM29 ADAM32 ADAM33 ADAM5
ADAM7 ADAM7-AS2 ADAM8 ADAM9 ADAMDEC1 ADAMTS1 ADAMTS10 ADAMTS12 ADAMTS14 ADAMTS15 ADAMTS16 ADAMTS17 ADAMTS18 ADAMTS2 ADAMTS3 ADAMTS5 ADAMTS6 ADAMTS7 ADAMTS7P4 ADAMTS8 ADAMTS9 ADAMTSL1 ADAMTSL2 ADAMTSL3 ADAMTSL4
ADAMTSL5 ADAP1 ADAP2 ADAR ADARB1 ADARB2 ADARB2-AS1 ADAT1 ADAT2 ADAT3 ADCK1 ADCK2 ADCK5 ADCY1 ADCY10 ADCY3 ADCY5 ADCY6 ADCY6-DT ADCY7 ADCY8 ADCY9 ADD1 ADD2 ADD3
ADD3-AS1 ADGB ADGB-DT ADGRA2 ADGRA3 ADGRB1 ADGRB2 ADGRB3 ADGRD1 ADGRE2 ADGRE3 ADGRE5 ADGRF1 ADGRF3 ADGRF4 ADGRF5 ADGRF5P1 ADGRG1 ADGRG2 ADGRG3 ADGRG4 ADGRG6 ADGRG7 ADGRL1 ADGRL1-AS1
ADGRL2 ADGRL3 ADGRL4 ADGRV1 ADH4 ADH5 ADH7 ADHFE1 ADI1 ADIPOQ ADIPOQ-AS1 ADIPOR1 ADIPOR2 ADIRF ADISSP ADK ADM ADM2 ADNP ADNP-AS1 ADNP2 ADO ADORA1 ADORA2A ADORA2B
ADORA3 ADPGK ADPGK-AS1 ADPRH ADPRHL1 ADPRM ADPRS ADRA1B ADRA1D ADRA2A ADRA2B ADRA2C ADRB1 ADRB2 ADRM1 ADSL ADSS1 ADSS2 ADTRP AEBP1 AEBP2 AEN AF038458.2 AF064860.1 AF107885.2
AF111167.1 AF111169.1 AF111169.2 AF124730.1 AF127936.1 AF129075.2 AF129408.1 AF131215.4 AF131216.4 AF181450.1 AF213884.3 AF241725.1 AF279873.3 AFAP1 AFAP1-AS1 AFAP1L1 AFAP1L2 AFDN AFF1 AFF3 AFF4 AFF4-DT AFG1L AFG2A AFG2B
AFG3L1P AFG3L2 AFMID AFP AFTPH AGA AGAP1 AGAP1-IT1 AGAP11 AGAP2 AGAP2-AS1 AGAP3 AGBL1-AS1 AGBL2 AGBL3 AGBL5 AGBL5-AS1 AGER AGFG1 AGFG2 AGGF1 AGGF1P6 AGGF1P7 AGGF1P8 AGGF1P9
AGK AGK-DT AGL AGMAT AGMO AGO1 AGO2 AGO3 AGO4 AGPAT1 AGPAT2 AGPAT3 AGPAT4 AGPAT4-IT1 AGPAT5 AGPS AGPS-DT AGR2 AGR3 AGRN AGRP AGT AGTPBP1 AGTR1 AGTRAP
AGXT AGXT2 AHCTF1 AHCY AHCYL1 AHCYL2 AHDC1 AHI1 AHI1-DT AHNAK AHNAK2 AHR AHRR AHSA1 AHSA2P AHSG AIDA AIF1L AIFM1 AIFM2 AIFM3 AIG1 AIM2 AIMP1 AIMP2
AIP AIRE AIRIM AIRN AJ003147.1 AJ003147.2 AJ006995.1 AJ009632.1 AJ009632.2 AJ011931.1 AJ239318.1 AJUBA AK1 AK2 AK3 AK3P3 AK3P7 AK4 AK5 AK6 AK7 AK8 AK9 AKAP1 AKAP1-DT
AKAP10 AKAP11 AKAP12 AKAP13 AKAP14 AKAP17A AKAP19 AKAP2 AKAP3 AKAP5 AKAP6 AKAP7 AKAP8 AKAP8L AKAP9 AKIP1 AKIRIN1 AKIRIN2 AKNA AKNAD1 AKR1A1 AKR1B1 AKR1B10 AKR1B10P2 AKR1B15
AKR1C1 AKR1C2 AKR1C3 AKR1C4 AKR1D1 AKR1E2 AKR7A2 AKT1 AKT1S1 AKT2 AKT3 AKTIP AL008635.1 AL008636.1 AL008638.1 AL008718.2 AL008721.2 AL009181.1 AL020994.1 AL020996.1 AL020997.2 AL021026.1 AL021408.1 AL021578.1 AL021707.3
AL021707.4 AL021707.5 AL021878.2 AL022157.1 AL022310.1 AL022313.2 AL022315.1 AL022322.1 AL022323.2 AL022323.4 AL022328.3 AL022724.2 AL023284.4 AL023693.1 AL023803.3 AL023806.1 AL023881.1 AL024474.2 AL031123.2 AL031274.1 AL031275.1 AL031280.1 AL031429.2 AL031432.3 AL031587.2
AL031595.2 AL031598.1 AL031599.1 AL031663.3 AL031665.2 AL031666.3 AL031668.1 AL031670.1 AL031674.1 AL031705.1 AL031710.2 AL031733.2 AL031772.1 AL031773.1 AL031775.1 AL031775.2 AL031848.1 AL031848.2 AL031963.1 AL031985.3 AL033381.1 AL033381.2 AL033384.1 AL033528.2 AL034349.1
AL034374.1 AL034376.2 AL034428.1 AL034548.1 AL035045.1 AL035404.2 AL035409.1 AL035416.1 AL035420.3 AL035427.1 AL035701.1 AL049536.1 AL049539.1 AL049569.1 AL049594.1 AL049597.2 AL049648.1 AL049651.2 AL049775.2 AL049775.3 AL049780.2 AL049794.2 AL049796.1 AL049836.2 AL049840.4
AL049840.5 AL049840.6 AL049871.1 AL049874.3 AL050331.2 AL050343.2 AL050402.1 AL050403.2 AL078599.2 AL078645.1 AL080276.2 AL080317.1 AL096677.2 AL096799.1 AL096803.4 AL096869.3 AL109614.1 AL109741.3 AL109811.4 AL109838.1 AL109935.1 AL109945.1 AL109954.2 AL109976.1 AL110292.1
AL110503.1 AL110505.1 AL117332.1 AL117335.1 AL117341.1 AL117378.2 AL117379.1 AL118522.1 AL118556.1 AL118558.3 AL121578.3 AL121583.1 AL121612.1 AL121672.1 AL121672.3 AL121748.1 AL121759.2 AL121760.1 AL121761.1 AL121790.1 AL121790.2 AL121796.1 AL121820.2 AL121829.2 AL121845.4
AL121890.5 AL121904.1 AL121906.1 AL121928.1 AL121929.1 AL121944.1 AL121970.1 AL121985.1 AL121987.1 AL121988.1 AL122008.1 AL122010.1 AL122023.1 AL122034.1 AL122125.1 AL132642.1 AL132655.3 AL132711.1 AL132712.1 AL132801.1 AL132855.1 AL132857.1 AL133167.1 AL133240.1 AL133260.2
AL133268.3 AL133297.1 AL133304.1 AL133342.1 AL133346.1 AL133387.1 AL133396.2 AL133406.3 AL133410.1 AL133445.2 AL133453.1 AL133467.2 AL133467.4 AL133481.1 AL133499.1 AL133520.1 AL133551.1 AL135746.1 AL135787.1 AL135818.2 AL135878.1 AL135905.1 AL135923.1 AL135924.2 AL136115.1
AL136115.2 AL136131.2 AL136131.3 AL136141.1 AL136164.1 AL136164.4 AL136172.1 AL136181.1 AL136234.1 AL136298.1 AL136301.1 AL136307.1 AL136309.4 AL136361.1 AL136368.1 AL136376.1 AL136501.1 AL136526.1 AL136982.7 AL136984.1 AL136985.2 AL136987.1 AL137009.1 AL137024.1 AL137026.1
AL137027.1 AL137060.3 AL137071.1 AL137779.1 AL137798.1 AL137802.2 AL137856.1 AL138478.1 AL138689.1 AL138760.1 AL138762.1 AL138767.1 AL138767.3 AL138787.2 AL138808.1 AL138831.1 AL138831.2 AL138885.2 AL138895.1 AL138899.1 AL138921.2 AL138963.1 AL138963.4 AL138966.2 AL138995.1

Factor: NR3C1 (nuclear receptor subfamily 3 group C member 1)
